Organism: Homo sapiens
Source: Probes & Drugs

Targets (8):
- ALDH1A1 (aldehyde dehydrogenase 1 family member A1): biochemical pActivity 4.55
- CYP3A4 (cytochrome P450 family 3 subfamily A member 4): biochemical pActivity 5.6
- HPGD (15-hydroxyprostaglandin dehydrogenase): biochemical pActivity 5.15
- KMT2A (lysine methyltransferase 2A): biochemical pActivity 4.47
- MEN1 (menin 1): biochemical pActivity 4.47
- RORC (RAR related orphan receptor C): biochemical pActivity 4.45
- SLCO1B1 (solute carrier organic anion transporter family member 1B1): cellular pActivity 6.97
- SLCO1B3 (solute carrier organic anion transporter family member 1B3): cellular pActivity 5.68

Compound: LEOIDIN
